# organophosphate metabolic process

Organism: Homo sapiens
Source: Gene Ontology annotations
Aspect: biological process
Further genes annotated only to more specific terms: 937
Evidence codes: IEA electronic annotation

The chemical reactions and pathways involving organophosphates, any phosphate-containing organic compound.

Genes annotated directly (2):
- INPP5A (inositol polyphosphate-5-phosphatase A): involved in, IEA
- INPP5E (inositol polyphosphate-5-phosphatase E): involved in, IEA

Identifier: GO:0019637
Synonyms: organophosphate metabolism
Parent terms: is a phosphorus metabolic process
Child terms with annotated genes: fructose 6-phosphate metabolic process (12); fructose 2,6-bisphosphate metabolic process (4); phosphocreatine metabolic process (4); phospholipid metabolic process (361); nucleoside phosphate metabolic process (543); glyceraldehyde-3-phosphate metabolic process (9); ribose phosphate metabolic process (299); fructose 1,6-bisphosphate metabolic process (6); beta-D-galactose catabolic process via UDP-galactose, Leloir pathway (5); thiamine diphosphate metabolic process (5); pyridoxal 5'-phosphate metabolic process (4); molybdopterin cofactor metabolic process (6); inositol phosphate metabolic process (29); organophosphate catabolic process (182); glucose 6-phosphate metabolic process (23); D-xylulose 5-phosphate metabolic process (1); alditol phosphate metabolic process (13); carbamoyl phosphate metabolic process (1); organophosphate biosynthetic process (554)
